Transcription factor: EOMES (eomesodermin)
Species: Homo sapiens
Database: TFLink, small-scale evidence

Targets (1):
- IFNG (interferon gamma): inferred by curator [TRRUST]; PMID 20056084, 29087512
